GO term: dGTPase activity
Species: Drosophila melanogaster
Database: Gene Ontology annotations
Description: Catalysis of the reaction: dGTP + H2O = 2'-deoxyguanosine + 2 H+ + triphosphate.
Identifier: GO:0008832
Synonyms: deoxyguanosinetriphosphate triphosphohydrolase activity
Parent terms: is a triphosphoric monoester hydrolase activity
Aspect: molecular function
Evidence codes: IBA biological aspect of ancestor; IEA electronic annotation

Genes annotated directly (1):
- fal (falten): enables, IEA; IBA
